CTCFL (CCCTC-binding factor like)
Homo sapiens, ChIP-Atlas target genes

Method: ChIP-seq peaks within 5 kb of the transcription start site, averaged over public experiments; at most 1,000 genes are listed

Genes ranked by mean peak score (1000):
U2AF2, RBM48, PEX1, RAPGEF1, SARS2, MRPS12, WIPF2, MED4, TM2D3, NOL7, POLR2J3, TEX9, RFX7, ATP5MC2, CAMTA2, MRPS33, SAMD10, PRPF6, TRMT2A, RANBP1, MAPK8IP3, CIAO3, CERS2, ANXA9, NOL11,
PSTK, WDR70, C15orf40, PCCB, ZNF425, ZNF398, KDM3B, ZFP91, LPXN, DPH7, CNN1, PRDM7, STMP1, FCHSD2, HM13, ZNF554, CXXC1, SRXN1, RPL3L, NDUFB10, RPS20, ZNF316, RHOT2, ZNF212, PRKAB1,
STK4, VARS1, MAP2K1, STXBP3, CCDC59, TMC7, SCAND1, LUC7L2, ZNF385A, DNPH1, ZSCAN12, EXOSC8, ALG5, SIRT4, FMC1-LUC7L2, FMC1, DNAJC11, MIS18BP1, MEAF6, ARHGAP39, PRAME, EIF2B5, SLC25A44, CFAP58, NDUFB7,
DPEP2, MAP2K7, TEKT2, ADPRS, CIZ1, DNM1, XTBD1, PFDN4, ZCCHC4, SNAPC5, LEO1, CACNB3, ZNF268, ZSCAN25, SPECC1, VMO1, GLTPD2, RNF41, NABP2, CERCAM, PAXBP1, TRIM58, SPRYD4, SRSF9, DYNLL1,
IGSF9, TFEB, DDX18, NPIPB9, NPIPB6, TK1, PTMA, EIF1B, CYB561D1, VIRMA, POLR3B, ROM1, EML3, PHAX, IBA57, SRP9, NOM1, RSAD1, TSEN54, CASKIN2, HNRNPDL, ENOPH1, CDCA8, AIRIM, EIF3G,
RBM17, TPR, ODR4, DENND4B, MTERF1, CLPB, TUBA1B, NOMO2, UBAC1, RPL26L1, ATMIN, TP53I3, SYMPK, LRRC59, FOXA3, NCBP3, TRRAP, ARL6IP1, DHRS13, ST3GAL5, PPP6C, WDR18, EEF2K, NAE1, MKNK2,
ZNF589, ARL2, PIK3CB, ZNF594, NOMO3, NUDT15, CAB39, VPS37D, GAPVD1, ZNF219, TMEM253, FBXW5, C8G, DHX8, FAM199X, HTR7, XYLB, PATZ1, MDM2, UQCRC1, NMUR1, FAM3C, FBXO34, CELF1, DNAH7,
PPP1R3E, SH3GLB1, ANKRD36B, SLC25A4, RPLP0, SNAPIN, INTS15, PUS7L, IRAK4, FBXO4, PTP4A2, RABGGTA, CEBPA, TAP1, PSMB9, ANKRD46, TDRD7, ABCA3, FAM133B, ANKRD36C, NBN, CISD3, SH2B1, SOS1, NFE2L2,
RIPK1, NOMO1, MEF2B, KCTD18, EIF4EBP1, SNAPC2, CTXN1, TOMM6, LMNA, FAF2, OSGEPL1, TOMM22, SLC1A4, SMARCC2, SGF29, HNRNPL, MSH3, DHFR, TRPC4AP, SCAF8, PPP5C, FAM50B, INTS7, DTL, ZC3H7A,
PHLPP1, EXT2, FGD4, KANSL1, MRPL42, CHD1L, SHF, ARL4A, CDIPT, STARD10, ZBTB33, UBFD1, ENDOG, EARS2, RUSC1, PRKAB2, NCOA4, SLC37A3, KLHDC2, SUGCT, MPLKIP, ETFDH, C4orf46, NR2C1, NSUN4,
IRF2BP1, COPS7A, MTRNR2L2, ZNF786, CLN3, APOBR, ZRANB2, CCDC90B, SMARCD1, STEAP1B, YTHDF2, ZDHHC5, PRR14, MED23, TCEAL1, PITPNM1, HPCA, TSFM, TMEM200A, SAMD3, SNRPD1, SAE1, GTPBP4, FGFR4, AAAS,
ELMOD2, ACTB, FMNL3, MTHFD1L, ADNP, C1QBP, CRLF3, SF1, PPP4R3B, LLGL2, SRRM3, PRSS21, HOOK2, PNMA6E, TMBIM4, ANKRD36, H2AZ2, MIDEAS, ATP6V0D1, AGRP, MATCAP2, USP15, PGAM1, RPS14, TMEM275,
NBPF1, MISO1, MYRF, MAP3K5, AGBL3, TMEM198, CHPF, ZFP64, ITGB7, SH3BP5L, RPP25, SNX17, EIF2B4, CENPS-CORT, CENPS, SNX19, CRKL, GRK2, SPEF2, SF3A3, MRPL54, APBA3, RPS3A, INTS1, ASB6,
GPN3, FAM216A, AARS2, TMEM132E, CHRM4, NSMCE4A, ARHGAP22, CBLL1, MRPS2, PIERCE1, GPSM2, CCNL2, STXBP4, COX11, REX1BD, PITPNC1, RPS19, MYLIP, ZNF783, NDUFAF4, KLHL32, FADS2, EHD1, PUM2, PRKAA1,
GAA, OAZ1, PSMD1, PDRG1, SAMD4B, ESCO1, DIAPH1, UBR2, SMIM12, ADRM1, WRNIP1, MYLK4, FBXO7, VPS13C, CNIH1, SCN8A, KIF13A, TTC9B, ANKRD52, TBC1D14, PARL, LIMK2, GGACT, DHH, POLR2C,
SLC35B2, SMARCD2, RBM15B, RPL7, RDH10, TPBGL, NIP7, COG8, TGFB1, NCF4, SPR, MTRNR2L1, JADE3, NDUFAB1, OXR1, USP42, RBM45, PDE11A, GCLM, KCNB1, CDH22, LYRM9, DNAAF3, TTLL4, LTBP2,
AP5S1, SRF, NLE1, MUS81, CFL1, CDC73, ASF1A, KHK, MTDH, SRI, PRKAG2, TRAM1, AKAP1, NKIRAS2, MMAA, SFR1, GDPD5, ABCC5, RUFY3, ZC3H12C, TSC22D4, NYAP1, ZNHIT2, CCDC144A, LRIG2,
LINGO1, UTP23, R3HCC1, CEP135, DPEP3, NOC3L, TRAF6, RAG1, FADS1, ZNF250, GLTP, STAU2, SLCO3A1, RHOF, LTB, UNC45A, HDDC3, FOXD3, RPL36, MIEN1, ADSS2, USP22, PURA, ZBTB39, MELTF,
PSMD6, MTFR1, MTCH2, SCARF1, RILP, SMIM8, CORO1C, POMT2, GSTZ1, RNF214, PCSK7, BPTF, MCIDAS, GEMIN4, STEAP1, HNRNPH1, FAM162A, MIX23, MXI1, LMTK2, DRC8, HPS6, STOML1, PML, MZT2A,
GABBR1, TMEM102, FGF11, CAV1, TXNDC9, EIF5B, NUDT17, CCDC116, PLCD3, ACBD4, TM7SF2, SLC29A3, AMZ2, POGLUT2, BIVM, ZNF417, PRAM1, FZD5, DTWD2, DAPK2, BICD2, ADCY5, VPS13D, PSD, FBXL15,
SEMA5B, RPP40, MAN2A2, FSTL3, C1QTNF6, METTL23, JMJD6, RBBP5, COG2, MGRN1, TOMM20L, TCAP, PNMT, UTP25, CXCL2, CSNK2A2, GSK3A, SLC30A4, REXO2, ZNF639, SEC24B, SATB2, GALNT10, OR2L13, OR2AJ1,
GBX1, MTRNR2L8, MRPL39, GAL3ST3, ANKRD17, PCGF1, LBX2, GNAI2, TTC33, FGFBP3, IL17D, CXCL3, SERTAD1, VPS36, CKAP2, RRP7A, HIPK1, RGS9, ZNF638, MAP3K6, TNNT1, RPL36A-HNRNPH2, RPL36A, BTK, DNMT3B,
CYP1B1, SLC2A9, DAND5, PARP1, ASF1B, SPAST, HSD3B7, SLC25A51, POLR2J, LZTS2, FAM171A2, SEPHS2, SPTBN4, DGKZ, TEX261, HS1BP3, TEDC1, CRIP1, HAPLN2, XRN2, ANKRD31, UBE3D, DOP1A, BAIAP2, TMEM44,
INAFM2, ELL2, INPP5E, E2F1, RPAP3, MTMR9, PINK1, DTX2, HCN3, CLK2, AQP2, BANP, TRIM45, ETFBKMT, RASGEF1C, BPGM, OAF, MSC, TSSC4, DDOST, PYM1, DGKA, KCNH1, PIGO, TMBIM1,
FXYD7, FXYD1, NRBF2, ZNHIT3, PAIP1, NFKB2, MESP1, YPEL3, TBX6, SLC24A1, GORASP2, CLTB, AGFG1, PIGZ, DUX4, OMA1, DAB1, ADAMTSL5, TP53BP2, SIAH2, PRSS27, SGCA, RPS24, POLR3A, NOB1,
INTS14, TEKT4, PMVK, LOC102724594, U2AF1, WDR73, NMB, RAB8A, EHD3, CAPN14, EPC1, CTF1, BCL7C, EVX2, GPR3, SRCIN1, ANKRD63, TNS2, ELAVL3, SRSF10, GCFC2, ATAD2B, TAB1, OVCA2, PLEKHH3,
LPCAT4, LRRC45, CENPX, PABPC4, FAM217B, ZNF329, ELOVL2, DDX6, CDH24, RAB12, ZNF843, RWDD3, PLEKHG4, RPL5, SEPTIN9, FRG2C, COXFA4L2, CCR10, GPRIN1, USP32, RPL6, PTPN11, EXOSC6, CDK14, ZNF582,
DEDD, RPSA, ABCD4, PTPRM, HEBP2, DZIP1L, KANK1, KAT2B, C1orf232, ANKH, MRPL17, ZC3H13, SMPD4, MZT2B, MED20, BYSL, FBXO42, SYS1, CNTNAP1, MRPL23, RUBCN, FYTTD1, UGT8, TLN1, CREB3,
TMEM141, CCDC183, ZDHHC13, PRSS12, CLOCK, LRRC10B, SH3GL1, CHAF1A, DLL4, NECAP2, CPNE5, LCORL, ATP5MJ, TGM2, ZNF771, CSPP1, COPS5, FLT3LG, ZC3H10, RPL41, B3GALNT2, ACIN1, SSBP1, EEF1AKMT2, CSNK1G2,
KIF1B, CUL5, ACVR1, MIF4GD, HLCS, FXN, DNMBP, METTL25B, ISG20L2, GPCPD1, RUFY2, N4BP1, LRRC37A3, SLC48A1, TUBB, LIN54, ELAPOR1, SMIM13, RBM8A, DUSP14, SOCS2, PRRC2B, PAFAH2, SNAI1, RNF7,
ADAM15, MLLT11, CDC42SE1, GPER1, HMGA1, FAM90A1, GUCY1A2, NETO2, LRRC71, GLIPR1L2, PNPLA7, MRPL41, TSC2, NTHL1, ZNF256, SBNO1, NT5C, PCOLCE, NXPH3, INKA2, DDX20, TMEM201, BCAR3, RALGDS, PARK7,
PIGH, CCDC97, BNIP1, DESI2, PREP, TMEM179B, TPM1, NCKIPSD, ZNF197, TPD52L1, TMTC4, TTLL12, RUSC2, CFAP299, HSCB, CHEK2, AP3M2, RBBP6, TOX4, RAB2B, ARK2N, TAF1C, ADAD2, TMEM18, SYCP2,
SYNM, MAP2, PEX7, SLC3A2, NOP2, SYNRG, CFAP73, BHLHA9, PCNT, C21orf58, PDS5A, GET4, PGBD2, DDX46, PKN1, PPP2CB, PCNA, CDS2, LIN7B, C19orf73, FHIP2B, WBP2, MICAL3, SRD5A3, H6PD,
AP2A2, CALM1, CRYBG1, CRBN, BAIAP2L1, RAB1A, RP9, ZNRD2, FAM89B, RTBDN, CFAP276, SFI1, FAM76A, MYO1D, DCLRE1B, AP4B1, PRRT2, PAGR1, MVP, KCNH4, HCRT, FAM184A, EHBP1L1, VASP, ATE1,
NDUFV1, SMPD2, PPIL6, CCZ1, CCDC38, AMDHD1, PTMS, OLFM2, PLEKHG2, DHRS4, POLDIP3, WNK1, RPS15, IDH1, H2AX, THEM6, NR2F1, CXorf58, ANKRD13D, TMEM60, PHTF2, SEPTIN7, MAPRE1, MAP7, EML1,
ZNF555, TMEM51, KCNJ11, TUBB2A, TRAPPC5, MCEMP1, DAGLA, CARM1, ZNF436, KPNA6, CRELD2, ALG12, ADM, CCNT2, PAQR3, DALRD3, UTP3, DDR2, MISP3, SLCO4C1, KCTD17, EIF4E, F2R, NUDT3, NRTN,
H2BC26, H2AC25, SLC27A5, RANBP9, FAM13B, HS6ST1, WARS2, MEGF8, XXYLT1, RCC1, ROBO3, ACO1, TMEM150A, KMT2E, JUP, TMEM260, SRSF4, SUGP1, MAU2, SLC19A1, CIC, RAD54L2, ZNF319, USB1, BDH1,
C3orf80, HECTD1, DNAAF2, CYRIB, TMEM170A, RPL10A, PPM1F, SLC27A2, TYSND1, VEGFA, VWA7, C6orf89, VPS4A, EP400, POU2F1, ITPK1, ELP1, ABITRAM, SLC37A4, ADCY4, BCL6, PCBD2, SPMIP4, ANKS6, TYMP,
SCO2, SYCE3, FHIP2A, CHMP7, TRIM46, KRTCAP2, RADIL, SAGE1, CT45A10, TESK1, SLC39A4, CPSF1, RNF216, PRKCSH, LPCAT3, ODAD3, SEPTIN5, ADCK5, GIGYF1, VDR, SIRT5, SMCO4, ATG16L1, RBM15, DNAH2,
WNT11, YWHAG, FRMD6, ASAP2, MAT2A, VPS8, CIB2, MECOM, MPO, IQCE, BRAT1, UBE2Z, PFN3, PAFAH1B1, RBM19, FAHD2A, UBR3, METTL5, TMIGD3, ADORA3, RAET1G, TMX4, MAGIX, MYL5, ATP5ME
